# adenosquamous lung carcinoma

Organism: Rattus norvegicus
Source: Alliance of Genome Resources disease annotations
Evidence codes: IEA electronic annotation

An adenosquamous carcinoma located in lung that derives from lung tissue composed of at least 10% by volume each of squamous cell carcinoma (SqCC) and adenocarcinoma (AdC) cells.

Associated genes (1):
- Erbb2 (erb-b2 receptor tyrosine kinase 2): implicated via orthology, IEA based on ERBB2 (Hsa)

Identifier: DOID:4829
Parent terms: is a lung cancer; is a adenosquamous carcinoma
